# ATF1 (activating transcription factor 1)

Organism: Homo sapiens
Source: ChEA3, Enrichr query co-occurrence library
Content: the 300 genes that most often appear with the factor in gene lists submitted for enrichment analysis

Co-occurring genes (299):
NCOA3, BHLHE40, EGR1, MYC, HOOK2, FOS, JUN, HIF1A, POLR1B, CDKN1A, NR3C1, EPRS1, CREB1, DDIT4, CTDSP2, AURKB, DDR2, CCND1, ETS1, CLIC4, POLR1G, NFE2L2, SP3, STAT1, HSPA8,
SMAD3, EIF5, PXDN, TRAF3, GADD45A, GATD3, FANCA, CEBPB, HMOX1, LRIG1, PRNP, EFNA2, MTHFD2, FOXO3, PDPK1, MRPS12, HSPA4, DUSP12, CCNA2, SMC4, G3BP1, IQGAP1, SRCAP, NRIP1, DNPEP,
MAT2A, CBFB, CLTC, TXNRD1, APP, DEK, IER3, CDK1, SP1, DUSP6, MBNL1, HOOK1, CSNK1A1, GADD45B, NFKB1, MRPS7, USP1, PPARG, DHX15, NFATC3, SOAT2, ADAM10, MCL1, YY1, HSP90AA1,
YWHAZ, ITM2C, STAT3, BCL2, SLC38A2, RRS1, CDC20, CAT, CYCS, CELSR1, ID2, DNMT1, ZFP36L1, ACTB, CDK4, PTGES3, KLF6, HSPD1, CHEK2, NPM1, MSH6, HNRNPU, PARP1, DNAJB6, TGFBR2,
CDKN1B, ZFP36, LBR, NFKBIA, DMTF1, SIRT1, ATF4, MTF2, CD44, XPO1, PKN1, TFDP1, SMAD2, XBP1P1, SET, CSTB, GNPDA1, GRN, CEBPD, RGS2, FOSL1, CAB39, KLF4, DDX21, SOCS2,
JUND, TXNIP, YBX1, CITED2, TMPO, ATF3, ARID5B, RUNX1, LYPLA1, RAD21, TJP1, RPS5, TOP2A, BTG1, IRF1, PTK2, TRIB1, KDM5B, IVNS1ABP, PCNA, FAT1, SGK1, INSIG1, VDAC1, SMC3,
TRIB3, HNRNPA2B1, MYBL2, BCL6, JUNB, FHL2, PPP1CB, PITRM1, PABPC1, GNAI2, CDK6, GAPDH, CXCR4, TCERG1, TBL1XR1, HHAT, ETS2, ZFP36L2, EP300, BRIP1, TMED10, SMNDC1, HSPB1, FYN, GLRX,
CTNNB1, ATF6, HSPA5, HSP90AB1, SMAD4, IFRD1, GMNN, TGIF1, CCNE2, PTPN12, CD9, KLF10, TFRC, KDM3A, HDAC2, COLEC11, PRKCSH, ICAM1, CSRP1, CFLAR, DNTTIP2, LDHA, DNAJB1, AARS1, ITGB5,
SATB1, AHNAK, VEGFA, SRC, HNRNPF, DDX3X, NAA50, FTH1, PTP4A1, DUSP4, DLEC1, ASAH1, CREG1, EZH2, IRF2BP2, CDC25A, PIK3R1, MATR3, ATP1B1, PIK3CA, HMGB1, ZMIZ1, TIMP2, ZZZ3, RRM2,
GTPBP4, LGALS3, RAN, HMGB2, PPY, FOSL2, UGDH, RAB21, SRSF1, SERBP1, BRCA1, GDNF, SPEN, MAD2L1, KPNA2, HSPA9, ZMYM2, CISD2, CNBP, CEBPA, PICALM, BCLAF1, SRSF3, CBLB, NUCLEOLIN,
ACTR3, GNAS, TSC22D3, KPNB1, PLK1, RAB31, CHD1, NEK7, KAT6B, MAP4K4, MAPKAPK2, DCK, LARP4, TCF7L2, KLF9, PIGU, UBC, AZIN1, THBS1, PAFAH1B1, NRAS, FOXJ3, TAB2, FEM1C, RBM39,
CTCF, TCF12, CEMIP2, SLC38A1, B2M, ATP11B, ATP6V1D, BAZ1A, SOX4, VIM, ABL1, S100A4, FKBP4, ELK4, ECT2, PDGFA, ARPP19, EEF1A1, HMGA2, ELOVL6, CD164, SMARCA5, EIF6, TP53
